Organism: Homo sapiens
Source: Enrichr library Rummagene signatures
Set type: gene sets mined from supplementary tables of open-access papers
Resource: https://rummagene.com/

Labelled down (213):
ATRN, BICRA, CRAT, CTDSP1, CTNND1, CTSC, DDX11, DDX11L8, DDX12P, DDX27, DDX49, DDX6, DENND2B, DHX34, DMKN, E2F1, EDEM2, EEF2K, EIF2AK4, EMID1, FAM89A, FBP1, FBRS, GANAB, GET4,
GNPTAB, GSTA1, GSTA2, GSTA3, GSTA5, GSTM1, GSTM4, GSTM5, GTF2H4, H1-0, H2AC4, H2AC8, HAMP, HES6, HIRA, HM13, HMGXB3, INPPL1, INTS1, IRAK1, IREB2, IRF7, ITPKA, JAG2, JMJD8,
KHSRP, KLC4, KLHL18, LTBR, MAD1L1, MAGOH, MAP2K3, MAPK7, MAPKAPK3, MBD2, MBD6, MBTD1, MCM7, MCU, MED25, MEN1, MGLL, MGRN1, MIDN, MKNK2, MLLT1, MLXIP, MMACHC, MPP7, MPV17L,
MRI1, MRPS16, MRTFA, MTA2, MTG1, MTR, MYBBP1A, NAA10, NAA60, NCAPD2, NCOA2, NDST1, NEK3, NET1, NIPAL2, NME1-NME2, NME2, NME2P1, NOL6, NOP14, NOXA1, NPAS2, NUP85, OGFR, OPLAH,
ORC1, ORMDL3, OSBPL7, OTC, OTUD7B, PABPC4, PARP10, PBX1, PCNX3, PDCD11, PDSS2, PGAP3, PGPEP1, PHRF1, PIGO, PLEC, POLD1, POLR2A, POLR2H, POLR3H, PORCN, PPP1R16A, PPRC1, PRCC, PRKDC,
PROSER1, PTK2B, PTPA, RABEP2, RANBP10, RAPGEF1, RB1CC1, RBPJ, RNF144A, RNF167, RNPEPL1, RPIA, RPL22L1, RPL39, RPS2, RPUSD1, SAMHD1, SARS2, SBF1, SCRIB, SCYL1, SEC24B, SEMA4B, SEMA4G, SETMAR,
SHPK, SLC25A15, SLC25A16, SLC25A19, SLC2A8, SLC31A1, SLC35D2, SLC39A7, SLC4A2, SLC66A2, SNRNP70, SNRPA, SP1, SPAG17, SPAG9, SPRED2, SPRY1, SPSB3, SRCAP, SRRD, STIM1, STOX1, STX5, SYMPK, SYVN1,
TAF1D, TAF8, TBC1D13, TBCD, TCERG1, TCF19, TFE3, TICAM1, TMEM201, TMEM223, TOMM40, TP53INP1, TRABD, TRIB2, TRIM36, TRIM62, TRIM8, TTC38, TTLL12, TTLL5, TXNRD2, U2AF2, UTP14A, UTP14C, VARS2,
WIPF2, WIZ, ZBTB16, ZBTB7A, ZFAND3, ZFHX3, ZMIZ2, ZNF213, ZNF362, ZNF384, ZNF444, ZNF598, ZNF768

Set: PMC6547541-13059 2019 1713 MOESM2 ESM.xlsx-Clo DN-Unnamed 22
Study: PMC6547541
